# ZNF211 (zinc finger protein 211)

Organism: Homo sapiens
Source: ChEA3 tissue library, hematopoietic
Content: genes co-expressed with the factor in samples of this tissue

Co-expressed genes (300):
OR7E28P, UBE2Q2P12, TIGD4, CSHL1, CSH2, GH2, CPT2, RP11-295B17.6, CSH1, IGHJ2, RP11-64B16.2, RPL23AP68, PGAM1P2, AC006499.1, RP11-282M24.1, GTF2IRD1P1, CPEB3, LRRN3, CHADL, RP11-561C5.7, MICB, RP11-31H5.1, AC009506.2, AC007322.1, RP11-313J2.1,
NDUFA9P1, RASGEF1B, APC2, RPL21P43, ZKSCAN7P1, DNAJC30, RARRES2P11, HIGD1AP12, RP11-671M22.4, ZNF234, CLP1, RP11-1084J3.3, PPIAP19, ZNF808, HEXIM2, SH3TC1, COL4A4, MBOAT4, MPHOSPH9, GOLGA2P5, RP11-554D15.2, PCK2, RP11-792A8.3, RESF1, GFI1,
AMD1P3, WDR93, RP11-145E5.5, LDHAL6DP, GS1-165B14.2, SIMC1, SSX2IP, TOR1AIP2, RP11-801G16.2, CPLX4, ZNF233, CTB-31N19.2, RIC8A, EEF1B2P3, EEF1DP3, RP11-369G6.2, MIDEAS, CLPX, MTCO1P54, HNRNPA1P49, SYTL4, RP11-251G23.2, RP11-301M17.2, RP1-228P16.7, SAAL1,
AHCTF1, HNRNPLP1, SEPTIN7P4, GPX5, INSL3, ASB10, MEIS1, TIMM22, MTMR3, RP11-344N10.4, ITSN2, FTH1P3, RP11-460G11.2, UBE2Q2P16, CTA-246H3.11, IL20, RPL21P11, ASLP1, AC004938.5, YWHAQP5, AC096921.2, RP11-23J9.6, SPRY1, UBAP1L, RP11-644F5.10,
CTD-2509G16.1, ERN2, FABP5P15, RP11-597G23.1, CTD-2027I19.2, ANKRD28, ADCY4, BNIP3P37, OMG, DOCK5, FAM180B, SLC4A1APP1, OSBPL9P1, TDRD6, HEG1, NDUFB4, AC009518.2, WI2-2118C23.2, ZP1, ANOS2P, RGPD5, USP24, KCNMB1, GALNTL6, CCDC177,
RP11-229P13.2, DPYSL2, DNAJC16, CSMD3, OR1L8, PDE6D, RP11-326L17.1, HHIP, RP11-244H3.4, SLCO1B7, INAVA, RP3-395C13.1, HNRNPA1P43, ZFP42, NEK4, CTD-2244C20.1, SPMIP2, RP11-158D2.1, PTBP2, RP11-426L16.10, RPS18P9, CNGB1, IQCJ, AC104308.2, CFTR,
CFI, AC104058.1, SPIN2B, HSF2BP, CCDC15, AKAP7, RP11-1085N6.1, ASB11, KARS1P3, MTPAP, RP11-144H23.2, FOXK2, GRK7, AL161905.1, RP11-432M8.8, RP4-673D20.3, COMMD7, PIGR, CINP, C16orf54, RPL21P1, RP11-507K12.1, SAXO5, POLR1C, HOOK2,
ZBTB10, ZNF544, CYP17A1, ZNF121, FAM151B, RP11-402G3.3, MAST3, TAPBP, RP11-231P20.6, SRSF6, FNIP1, KCNC4, KHDC3L, ZNF827, ZNF761, MAP4K5, HNRNPA1P76, PHLDA3, CTB-180A7.8, POLR2J4, BNIP3P28, RBMX2P5, PSMC1P3, LKAAEAR1, RP11-15G8.1,
CLCN3P1, RPL7AP26, MCTP1, RP5-1106H14.1, RP11-169L17.3, FUT2BP, CD109, KCNJ13, RP11-188C12.2, ZNF251, MFAP2, PSMC1P8, CYP2U1, XXBAC-BPG541D20.6, SLC25A41, NFIB, RP4-669P10.19, SLMAP, HAUS5, TSACC, KRT19P2, CHMP7, WTAP, RP11-231P20.2, RP1-138B7.6,
CEL, TCF23, RP11-409O11.3, BTF3P8, WWOX, GAN, DDX47, ANKRD36, AC083899.1, JAK3, PPP1CB, FAM32A, SPDYA, SRGAP2, MAP2K1P1, GAPDHP41, IFIT6P, PAFAH1B2, CTD-2323K18.2, EPGN, RP11-73E17.3, RP11-266L9.1, RAB3IP, ITFG2, SULT2A1,
XXBAC-BCX360G3.2, XXBAC-BPG554J19.2, FBXL2, ARL17B, HARS2, SERPIND1, FAM135B, MRPL37P1, MRPS18C, DSE, UBE2Q2P6, PPM1J, AC009237.8, WDR72, MLXIPL, CFAP74, SS18, MYL12BP1, ATXN7L1, RP11-617J18.1, HERC2P8, OR7E36P, SH2D4B, RP11-2I17.1, MICAL2,
AC055733.1, ACSF2, TBC1D7, SIGLEC10, SHPRH, ALDH16A1, GALNT14, EEF1A1P15, RP3-431C21.1, RP11-232D9.1, RP11-1021N1.1, AC090283.3, NAT16, SMIM11P1, OTUD6A, NAP1L2, CREB3, HERC2P5, RPS4XP5, RSL24D1P3, EGFEM1P, CEPT1, LLNLF-187D8.1, ADAMTS7P4, SDHAP3
